Organism: Homo sapiens
Source: Orphanet rare diseases and associated genes

Associated genes (1):
- ANO3 (anoctamin 3): disease-causing germline mutation(s), PMID:23200863

Disease: Cranio-cervical dystonia with laryngeal and upper-limb involvement
Cranio-cervical dystonia with laryngeal and upper-limb involvement is a rare genetic, isolated dystonia characterized by a variable combination of cervical dystonia with tremor, blepharospasm, oromandibular and laryngeal dystonia. Dystonia progresses slowly and might spread to become segmental. Arm tremor and myoclonic jerks in the arms or neck have also been reported.
Identifier: ORPHA:420485
Parent terms: is a Focal, segmental or multifocal dystonia
